Organism: Homo sapiens
Source: Harmonizome dataset PFOCR Pathway Figure Associations 2024
Set type: pathway
Association: protein-pathway associations extracted from figures in published literature
Measurement: association by literature curation

Genes (7):
AGL, BCAT1, ACP1, ACP5, ACP4, AR, IVD

Gene list: PMC2483283__F2
Coexpression of genes within three core metabolic pathways (Pathway Figure Optical Character Recognition, )
Study: PMC2483283
Link: https://pfocr.wikipathways.org/figures/PMC2483283__F2.html
